JMJD1C (Homo sapiens): relations recorded in curated interaction databases

JMJD1C interacts with ALG13 (BioGRID) [PMID 29395067]; AR (IntAct/BioGRID/HPRD) [PMID 17353003, 28611094, 33640491]; ATF2 (BIND) [PMID 15546613]; BCOR (BioGRID) [PMID 33722704]; CBFA2T3 (BioGRID) [PMID 26593974]; CBX1 (BioGRID) [PMID 35271311]; CCNF (BioGRID) [PMID 33729478]; CNOT2 (BioGRID) [PMID 29395067]; CNOT9 (BioGRID) [PMID 29395067]; CTNNB1 (BIND) [PMID 15592430, 15829968]; DDA1 (BioGRID) [PMID 37689310]; DTX2 (BioGRID) [PMID 35198878]; E2F1 (BIND) [PMID 10766737, 11799067]; E2F3 (BIND) [PMID 10766737]; E2F4 (BIND) [PMID 10766737, 11799067, 15525513, 15782160]; EGLN3 (BioGRID) [PMID 26972000]; ESR2 (BioGRID) [PMID 11500849]; FBXO38 (BioGRID) [PMID 30804394]; FHIP1B (IntAct) [PMID 34882091]; GADD45A (IntAct/BioGRID) [PMID 21900206]; GATA3 (IntAct) [PMID 26028330]; GOLGA2 (IntAct/BioGRID) [PMID 29568061]; H1-0 (BioGRID) [PMID 35271311]; H2AZ1 (BioGRID) [PMID 35271311]; H2BC21 (BioGRID) [PMID 35271311].
JMJD1C interacts with H3-3A (BioGRID) [PMID 36089195]; H3-3B (BioGRID) [PMID 36089195]; H3C1 (IntAct/BioGRID) [PMID 29568061, 36089195]; H3C10 (IntAct/BioGRID) [PMID 29568061, 36089195]; H3C11 (IntAct/BioGRID) [PMID 29568061, 36089195]; H3C12 (IntAct/BioGRID) [PMID 29568061, 36089195]; H3C2 (IntAct/BioGRID) [PMID 29568061, 36089195]; H3C3 (IntAct/BioGRID) [PMID 29568061, 36089195]; H3C4 (IntAct/BioGRID) [PMID 29568061, 36089195]; H3C6 (IntAct/BioGRID) [PMID 29568061, 36089195]; H3C7 (IntAct/BioGRID) [PMID 29568061, 36089195]; H3C8 (IntAct/BioGRID) [PMID 29568061, 36089195]; H4C1 (BioGRID) [PMID 30804502]; H4C11 (BioGRID) [PMID 30804502]; H4C12 (BioGRID) [PMID 30804502]; H4C13 (BioGRID) [PMID 30804502]; H4C14 (BioGRID) [PMID 30804502]; H4C15 (BioGRID) [PMID 30804502]; H4C16 (BioGRID) [PMID 30804502]; H4C2 (BioGRID) [PMID 30804502]; H4C3 (BioGRID) [PMID 30804502]; H4C4 (BioGRID) [PMID 30804502]; H4C5 (BioGRID) [PMID 30804502]; H4C6 (BioGRID) [PMID 30804502]; H4C8 (BioGRID) [PMID 30804502].
JMJD1C interacts with H4C9 (BioGRID) [PMID 30804502]; HDAC1 (BioGRID) [PMID 34709266]; HDAC2 (BioGRID) [PMID 30737378]; HNRNPL (BioGRID) [PMID 28611215]; JUN (BIND) [PMID 15546613, 16007074]; KAT5 (BIND) [PMID 15829968]; KLF3 (IntAct/BioGRID) [PMID 35140242]; KRT10 (BioGRID) [PMID 7776974]; MBD2 (BIND) [PMID 14633992]; MBD3 (BIND) [PMID 14633992]; MDC1 (IntAct/DIP) [PMID 24240613]; MT2A (IntAct/BioGRID) [PMID 23455924]; MYC (BioGRID) [PMID 30415952, 36424410]; MYOM2 (IntAct/BioGRID) [PMID 23414517]; NKX2-5 (IntAct/BioGRID) [PMID 35140242]; NR3C1 (BioGRID) [PMID 28611094, 36613751]; NRF1 (BIND) [PMID 15525513]; NUDT21 (IntAct/BioGRID) [PMID 21900206]; NUP35 (BioGRID) [PMID 32344865]; NUP43 (BioGRID) [PMID 26912792]; PARN (BioGRID) [PMID 29395067]; PHF21A (BioGRID) [PMID 34709266]; PHLPP1 (BioGRID) [PMID 33397691]; PML (BioGRID) [PMID 34795231]; PPARG (BioGRID) [PMID 11500849, 19596656].
JMJD1C interacts with PSMC1 (IntAct/BioGRID) [PMID 23455924]; QPRT (BioGRID) [PMID 33961781]; RBL2 (BIND) [PMID 15525513]; RBPJ (IntAct/BioGRID) [PMID 25609649, 36129980]; RCOR1 (BioGRID) [PMID 34709266]; RHBDD1 (BioGRID) [PMID 31177093]; RNF168 (IntAct/DIP/BioGRID) [PMID 24240613]; RNF4 (BioGRID) [PMID 29180619]; RNF43 (BioGRID) [PMID 34702444]; RNF8 (IntAct/DIP/BioGRID) [PMID 24240613]; RPN1 (BioGRID) [PMID 32788342]; RPS27A (DIP) [PMID 24240613]; RUVBL2 (BIND) [PMID 15829968]; RXRA (HPRD) [PMID 7776974]; SERPINB13 (BIND) [PMID 15829968]; SMC2 (IntAct/BioGRID) [PMID 30021884]; SMG7 (BioGRID) [PMID 29395067]; SOX2 (BioGRID) [PMID 28794006]; SOX7 (IntAct) [PMID 35016035]; SRPK2 (BioGRID) [PMID 26167880]; SUPT5H (BioGRID) [PMID 29395067]; SWSAP1 (IntAct) [PMID 31665741]; TAF1 (BIND) [PMID 15988478]; THRB (HPRD) [PMID 7776974]; TIPARP (BioGRID) [PMID 35439318].
JMJD1C interacts with TK1 (IntAct/BioGRID) [PMID 21900206]; TLK2 (IntAct) [PMID 33323470]; TP53BP1 (IntAct/BioGRID) [PMID 29656893]; TP63 (BIND) [PMID 15944736]; TRIM37 (BioGRID) [PMID 32908313]; TXNIP (BioGRID) [PMID 27437069]; UBA52 (DIP) [PMID 24240613]; UBB (DIP) [PMID 24240613]; UBC (IntAct/DIP) [PMID 24240613]; VHL (BioGRID) [PMID 17353931]; VIRMA (BioGRID) [PMID 29507755]; XRCC6 (BioGRID) [PMID 30585729]; ZRANB1 (BioGRID) [PMID 35944360].